Organism: Homo sapiens
Source: Harmonizome dataset JASPAR Predicted Human Transcription Factor Targets 2025
Set type: transcription factor
Association: target gene-transcription factor associations predicted using known transcription factor binding site motifs
Measurement: association by computational motif search

Genes (2500):
CPLX1, ECHS1, TAF4, R3HDM4, TTLL8, ARRDC1, CIMAP1A, PPP2R5C, TSPY10, KRTAP2-2, ZFP41, LRP5, H4C15, KRTAP5-11, PPP2R3B, MRPL41, TESMIN, PASD1, TBC1D10B, PPAN-P2RY11, IGLON5, KRTAP2-3, TRABD2B, PIWIL1, LMBR1,
DOK7, TGFB1, LHFPL3, MYL11, BHLHA15, SGSH, DOC2B, TBC1D10A, P3H3, KCNH8, NOVA2, ZBTB44, NRTN, GIGYF1, NXN, EZR, ZNF512B, FOXE3, FA2H, CHMP1A, SPATA33, PEMT, KREMEN2, PRKD2, NPRL3,
INAFM1, CTCFL, SCT, MYPOP, NOC2L, PRCD, SMURF1, SLC18A3, KDM2A, PKN1, STX1B, ACD, GSDMA, LRRC73, ZNF579, SBNO2, LEPROT, C2CD4C, GPR137B, PDZD7, CLSTN1, DNAAF9, ITM2C, MRPL23, SRMS,
CCDC92B, PLXNB2, PODNL1, LTBP3, TSPYL2, GDNF, STK4, PTPRH, NCAPG2, KCNJ10, TSPAN32, STUB1, HPN, PRR20E, GAREM2, RGS19, OPRL1, ADNP, CELF6, CD99, PKMYT1, ZBTB7B, KANK3, MLXIPL, TNNI2,
CHRNG, CCDC24, JPH4, CCNI, SMIM29, SLC39A4, HIF3A, RBPMS2, RFLNA, CSF2RA, IGF2BP2, CABLES2, PPP1CA, SCO2, CASP7, RORA, GRIK5, CCDC188, RNASE7, CNRIP1, RASGRP2, CDKN1C, PARD6G, LGALS7B, KANK1,
RANBP9, POLR1D, TMEM259, CANT1, SYNC, GPRIN1, SPRN, ANO9, PLPPR3, RIMS4, RHOD, ZNF865, FREY1, B3GNT8, FAM174C, NHLRC4, KLK8, PKNOX2, FBLN2, ZMIZ1, SLC25A34, SEC14L3, ZNF618, PKDCC, ARSD,
XYLT1, SSTR5, CARM1, CTNNBIP1, RTL6, ZNFX1, MDK, CERS1, NAPB, KCND1, ACKR4, BMP8B, ID1, SND1, PRRX2, CYB5R1, PRKCA, C2CD2, FAM110A, FAM90A1, PARD3, TUT4, TINAGL1, VGF, MN1,
ERFE, MGAT4B, CHRND, PRAME, SPAM1, ARPIN-AP3S2, H2AB2, JAKMIP1, EMC6, GTF2IRD2B, MRPS6, TCP10L, ZNF367, SLC5A3, CAPZB, SHKBP1, MESP1, HSD17B4, UNC13D, SYNPO, LMNA, TGIF2-RAB5IF, INS-IGF2, INS, PSD2,
EML3, PRKCZ, ACTL6B, RHCG, PRRT2, EEF2KMT, UCMA, TSPEAR, HPCAL4, PIGQ, REV3L, SLC25A10, PABIR2, MAFK, HCN4, BTG1, NR2F6, GALP, AZIN2, GLTP, ANKRD18B, LDOC1, ARHGDIG, SLC22A31, FAM86B2,
SHISA7, CCER1, SPMIP5, ZFPM1, CDHR5, CYP24A1, CEBPB, RHOXF2B, HSDL1, DNAAF1, PTPRCAP, ARHGAP23, ADM5, CACNA1H, MTHFR, CSPG4, CLASP1, SYNGR1, DRD4, TSC22D1, GAL3ST3, GNG4, MSLN, ATG9B, PCDHA4,
STON1-GTF2A1L, AP2A2, NETO1, SLC12A7, ASF1B, PLEKHH3, FAM86B1, BUB1B-PAK6, ADCY5, PLEKHN1, PCDH10, SREBF2, FCHSD1, SMIM10L2B, BCL3, TMEM253, PHOSPHO1, TUBB3, LRRC38, MRPL37, SLC6A4, F8A1, F8A2, TBC1D26, DGKK,
DEAF1, EMC10, BAIAP2L1, RARG, STRA8, DIP2C, GRK2, FLII, CIMAP1B, PMM1, HS3ST6, FAM131B, SCD5, IL9R, GOLGA6L10, TSPOAP1, PILRB, MUC2, ATP5PD, QTGAL, TAX1BP3, MFGE8, MISP, SPATC1L, STKLD1,
MPZ, ZXDC, CCKBR, HES3, LCAT, SUMO2, MEX3A, KCNIP4, CCDC183, FOXN1, MOGAT3, DIXDC1, BIRC7, PRPH2, GALNTL6, BICC1, MPPED2, TPGS1, RCAN2, RIN1, OAZ2, CELF3, NLRP3, FAM131A, LTC4S,
NPTX1, PPIF, APOE, ARHGEF25, PRDM15, INTS15, AGRN, ZNF469, ZDHHC12, MXRA7, ARPC4-TTLL3, TMEM127, CD248, GRIFIN, LY75-CD302, AURKAIP1, FAM131C, LINC02762, DPAGT1, FIZ1, SATB1, VANGL1, NDUFAB1, DOCK6, SERPINE2,
GALNT9, TMEM240, EIF4G3, MEGF9, EXOC3L4, KIRREL1, UBAC1, SCMH1, HSPA12B, PYGO1, ACAP2, CCDC92, RHBDL1, NXNL2, CALML6, BACH2, ERLN, CEP72, PXDN, CCDC88B, ACTC1, MBOAT2, SLURP2, ZBTB7A, FAM163B,
PKP2, TRIM62, KCNG2, LMAN1, LYPD2, PPFIA3, GOLGA2, PYCR1, GATA2, SLC41A1, TNFRSF12A, DCTN2, TIMP2, NUAK1, ATP2B4, PJA1, TNFRSF13C, TMEM150C, SLC35E4, MAGEA2, CSAG3, ZFTA, CHRM4, TTC34, ZNF160,
CDC42BPB, IQUB, YIPF2, LRRC74B, MAP3K10, CCDC169-SOHLH2, STX16, NPY4R2, HRURF, HIPK2, RBP5, TWIST2, UPK2, LPCAT1, MTX1, FBXW5, LIN28A, PRICKLE4, MSRB2, ATP2B1, ADCY1, CAMK2G, PBX2, LILRA6, C4B,
ABCA2, C4A, HRH3, GDF7, KIF26A, ANXA8L1, LINGO3, B3GAT2, RILPL1, GLUL, COL18A1, SUSD3, RAI2, CDC25C, LNX1, NCALD, PRR5, NPIPA6, KLHL17, NEK5, VWA5B2, CCDC42, KRTAP10-6, DNAJC5, METTL26,
ENOX1, SEMA5A, MMS19, LRRC37A3, SHC2, GBGT1, GREP1, KIFC2, KLK9, CORIN, SPMIP1, RAP2A, HOXD10, HS3ST2, LMTK1, TULP3, MLLT6, IQSEC1, SSH2, IFNGR2, NCCRP1, FEZF2, FBXO21, CRTAC1, CDH24,
KRTAP10-1, NECTIN4, NRIP2, ZBTB34, DPEP3, IHH, LGALS1, SURF4, ZNF616, VEGFA, PITPNM3, TGFBR3L, PHRF1, MCF2L, CXCL3, PRKCD, ST6GALNAC4, FCHSD2, SS18L1, PYDC1, H2AB1, SALL3, ABHD17A, KCTD13, CLCN2,
EPS8L2, TEDC1, MACF1, FKBP2, EVI5L, TMEM151B, MYZAP, ALPL, SPATA6, PTGES2, CIAO1, KDM3B, FBN3, MUC1, N4BP2L1, NCOA3, SNED1, PRM2, RFX4, CAMK2N2, MARCKSL1, H1-10, EMP2, PDZD4, ARHGDIA,
C1QTNF5, SAMD1, SFTPC, SLC25A37, DNAJC22, EPHA1, MAPK8IP1, NR5A1, SCGB1D1, PTBP1, CAMKV, GOLGA8K, ANKRD65, ZCCHC14, STAB1, CSNK2A2, CPNE5, KCNT1, MOCOS, CYS1, FOXH1, RASIP1, DNAJA4, KLHL32, TNFRSF14,
PPP1R16A, ITGAE, PLCD3, ACTR3C, CSTB, FGFR1, PROB1, HNF1B, RGPD3, ABHD14B, TFAP4, SHISA4, NRG2, POU4F2, INPP5E, SLC7A6, CDPF1, CALML5, MSI1, LAD1, PPP6R2, MIER2, SHANK1, AMMECR1L, TRPM2,
SLC8A2, FST, ERN1, BACE2, INO80D, UQCC5, WNT7B, TPGS2, ERC2, DPP4, PPP3CB, CRHR1, CD99L2, ERICH1, LRRC4B, PRSS57, CLN3, SH3RF1, CXCL2, PDLIM7, NYNRIN, KYAT1, CCDC146, PLD4, RAX2,
GDPD3, MAP4K5, DNAH3, SDR16C5, MRPS7, MUC5AC, SESN2, FRMD1, SLC12A9, KLF1, POC1B-GALNT4, CDCA7L, ZNF763, DBN1, BAHD1, TECPR1, ORC4, NALF1, ATP6V1E2, ATAT1, ACBD4, ZKSCAN2, SHISA5, IL17RE, KAT6A,
H2AC11, CENPS-CORT, FANCA, DYNLL1, MYBPH, MYO1E, FSCN2, JUND, PPP2R2C, ABTB3, MKNK2, PAXBP1, SLC2A1, LPCAT4, LIF, POU6F1, IGFBP7, ETF1, GSTT2B, TNFRSF10C, TICAM1, MLLT1, KRT86, TMEM250, RNASEH1,
ING3, YARS1, OSGIN1, PHF7, CAMK2D, KIF19, KCNIP3, ATXN2, EGFL7, SH3PXD2B, TMED7-TICAM2, KRT80, AKR7A3, KRIT1, SMIM22, GABRD, TIMM29, SEPTIN12, ALKBH2, CARS2, GNB1, HNF1A, PLXND1, CARD11, LRFN1,
CD177, LOXL4, GPT, CFAP74, USH1G, BHLHA9, SEMA4G, AJM1, TMEM158, PRELID1, PRR22, RAB24, VTA1, CDC42BPA, CRIPTO3, IFT46, RUNX1T1, C1RL, CAMK2N1, CLCF1, CADM4, PMEPA1, PID1, SLC25A6, LBHD2,
ALPP, HOXB5, ZNF232, SCGB1C2, NGF, C1QL4, TMEM164, UBL4A, SLC19A1, GRM6, PSIP1, UBE2Q2, CERS3, MAMSTR, TMEM98, ARX, KCNT2, SEMA7A, GMIP, PLEKHM1, HCRTR1, SLC45A4, PKIA, FAM227A, EPHB2,
MAF, STK39, SPTBN5, CHRNB1, MRPL20, PTGR3, CCDC187, GLMP, CACNG8, YPEL4, PRSS27, PLCXD1, MANF, DUSP12, FOXM1, GUCA1B, B4GALNT3, ANO7, CTNND2, KCNJ8, DUSP7, CCDC106, PYGL, NUTF2, LDB2,
MAGEA6, TOX2, FAM110C, COX17, CEMP1, TUBB4B, PCNT, ITGA5, RFX1, AQP12A, SHOX, BSG, PMPCA, ASPHD2, CUL3, ENTR1, FZD2, TRIM6-TRIM34, LRIG1, PRKCSH, ASPHD1, SPDYE8, RECK, KRTAP10-5, SCRIB,
KCNMB4, TSPAN17, SLIT2, SLC66A2, TMEM217, TMEM217B, SLC22A17, DPF1, ANAPC13, TOR4A, KRTAP10-3, PPP1R3E, TMEM179B, MRPL4, UTP18, VENTX, CEP295NL, SMIM38, WNT10A, CASKIN2, GALNT2, APOBEC3G, ADSS1, PLXNA2, MCFD2,
SYT2, FAM219A, ANO1, COX6A2, SLC37A2, OBSL1, NMT2, FCGBP, APOBEC3D, PCNX1, PDHB, ATRNL1, ENTPD8, PSMA7, RIMBP3B, GAPDH, FOXD1, HEBP1, PROC, BCORL1, COMMD3-BMI1, DLL4, RNFT1-DT, AGAP1, ACOX1,
FAM25G, KDSR, RNF103-CHMP3, ZBTB46, GRM2, REM2, NOVA1, PADI2, MAP4K2, NYAP1, BCL11A, ELOB, MEIS3, TMEM278, CGB5, SLC39A1, EFNA3, TCF7L1, SH3PXD2A, TMEM147, NAV1, CADM3, IL11, GRTP1, KRTAP12-2,
ELFN1, IGFALS, CACNA2D4, KHK, PIKFYVE, ORAI3, TMEM11, TSTD1, ATP8B3, AGXT, SLC38A1, SPOP, TULP4, FBXL4, TNFSF13, NRN1, C1QTNF8, RAB4A-AS1, RELA, TNFRSF25, GNA14, NPRL2, BOLA2B, ADAMTS5, PXDC1,
ADAM11, EPHA2, PPP1R14B, RAB22A, DES, GPRASP2, GRHL1, CHODL, TBX10, CARD19, GPR68, FZD10, TMEM134, FLNA, FIGNL2, SLCO3A1, ZNF630, VPS54, ARHGAP12, LINS1, LIN7B, ZNF362, CAND2, KDELR1, PABIR3,
HEG1, PRICKLE1, GNAQ, MED26, ERGIC1, FUOM, RFNG, PRR35, ABTB1, SLC13A2, EPX, NANOS3, ARMCX5-GPRASP2, KIF13B, KLHL13, NTN5, TMEM50B, MAP3K15, UBFD1, CCSAP, RHOC, KRTAP12-1, ARHGEF10L, PSD3, SEZ6,
SPSB3, ZSWIM4, EARS2, KCNA4, PPIE, ASAP1, PWWP2B, TKT, RALB, DBNDD1, TRPV2, CRB2, NT5C3B, ITGA9, SYNGR4, KCNK3, FZD4, FOXJ1, TMEM143, SLC25A47, MAP3K14, FAM237A, CHMP4B, SLC38A3, SEC14L5,
PREX1, RSAD2, CABP7, FZD7, CELSR2, SPNS1, ARSA, MYOM3, MUC5B, TREX1, NPPC, ZIC5, KCNQ3, CADM2, LTB4R2, ADIPOR1, SRSF12, AFG3L2, TEX35, ARHGEF17, SEMA3F, LY6H, DGCR6L, MYH9, FAXDC2,
CAMSAP1, KRI1, GRB14, DGAT1, WDR24, PNMA3, RBM15, PIGW, ARID4B, PRR36, HOXD9, KCNS3, SGPP2, PRICKLE2, KLK1, GNPDA1, CADPS2, DVL3, ACADVL, CHRFAM7A, PIAS3, SLC25A23, KRTAP5-7, CHD6, GATA6,
LMNTD2, TEX54, COPS8, ACY1, ENTPD4, FLNC, ZFP28, TMEM170B, STUM, PPFIA4, GREB1L, NLRP4, GPR78, EMC8, LRRC10B, CSMD2, KCNQ1, LINGO4, TP53I11, NAT16, NKX2-8, SMURF2, COBL, CD7, DMXL2,
CASKIN1, FOXF2, NKX6-3, FAT3, NCOA2, MAGED4B, PAGR1, KRTAP5-10, SMIM8, SOCS3, IQGAP2, USP48, ZMYM2, RELT, JPH3, KLKB1, KIRREL2, ARV1, CRYZ, GOT2, MAP3K21, MUC12, TMCC1, FAM120B, ASB16,
CRTC1, SERTAD2, USP32, ANKH, UNC13A, MYOG, ITGA8, WDR90, HOMER3, RRBP1, SEMA4A, RTL8B, PEDS1-UBE2V1, RNF208, RNF224, NFXL1, EPHB4, SLC30A4, JAG2, CKB, KCNAB3, HOXC12, MARCHF10, FAIM2, FBXL20,
PATL1, RAP1GAP, ATP6V0C, DNAJB5, MYO1G, RGPD8, NKG7, DOCK3, ENOPH1, NXPH4, CCDC112, ZNF439, IFT27, INSYN1, BEX5, CEND1, C8G, SRRM5, APPL2, TRIM21, USHBP1, RNF223, CIB2, PIAS4, ZFAND3,
HECTD4, IDH3A, GAMT, F2RL3, SYTL4, KCNK12, SPESP1, TMPRSS4, BATF3, FAM90A15, FAM90A20, FAM90A5, FAM90A13, FAM90A3, ZBTB7C, BRD3, EPS15, SLC6A8, STXBP6, SPINDOC, TMEM178B, KLF3, HAMP, HGFAC, CBFA2T3,
CENPT, PRR5-ARHGAP8, BACE1, SLC41A2, BCL11B, SLC33A2, TSPY2, NR6A1, KBTBD3, MRPL12, LIN7A, CNTNAP1, KRT16, FUNDC1, GABRA3, ASPNAT, OTUD4, DENND2D, PYGO2, MAPK9, ABCC3, TELO2, MINDY4, SKAP1, COL22A1,
BIN3, RHOV, FLOT2, SH2B3, SLC66A1, DISP3, RASA4, SLC6A20, FGF13, CYP2W1, FES, TNFRSF18, DUSP8, LCN9, LCNL1, MGAT5B, PAQR5, NRG3, KLF15, PSME2, CNIH2, SLC60A1, SCGB3A1, STRN3, MNMIP1,
ADCY8, NRP1, UBE2L6, TTLL10, KCNK9, LLGL1, APOB, MMEL1, SNAP25, POTEB3, BEX2, ARFRP1, VPS53, ZNF761, FSCN1, CD207, COL13A1, SCAMP2, SCARF1, UPP2, NSMF, TUBB4A, IQCC, TIRAP, LINC02210-CRHR1,
GIT1, TREML2, LRP12, PHIP, PDCD1, TMEM210, FLT4, TRIM17, CCDC102A, ALOX12B, CEP192, OTC, EVPL, VSX1, RPGR, DNAJB2, STX5, ANKRD13D, H3C7, LHB, TRANK1, HEMK1, WNK4, RTL8A, GSPT1,
MYDGF, FIGLA, PUSL1, KIAA2013, TMEM40, DUOX1, DNMT3L, ARHGAP8, PEAK3, GPR148, FAM78B, RIMS3, ZSWIM9, MCL1, ARHGAP22, GCGR, HID1, SPMIP4, PER3, TTC9B, GPER1, RSPH3, COL27A1, TMEM107, CHAD,
LRCH1, MCAM, POLR2H, MOXD1, MMP23B, CD8B2, SLC25A4, TMEM239, CYP4F22, ACVR1B, KCNC4, RIPK3, HR, KRTAP10-2, EFNA2, PIP4K2A, BRIP1, HLA-DMA, TMEM231, CDK5, ZNF593OS, FBXL17, NR3C2, ANKRD30A, NCOA5,
SLC4A2, DNAJC17, TXNDC16, RXRA, SLX1A, SLX1B, SCNN1G, HES4, AXL, SLC37A4, ZC3H7A, FMNL2, MAPKAPK3, RINL, STK38, ETV7, APIP, PAX2, GGT6, PRRT3, PTK2B, GOLGA8R, GOLGA8O, CROCC2, GABRG3,
IRX1, NDUFA10, CLIP3, CISH, STON2, TRMT10B, PGM2L1, KIAA1755, MCHR1, RNASE12, RPS6KA4, ROPN1, PGPEP1, KIF21B, TNNI3, ATP4B, TPRX2, NADK2, VMAC, ANKRD35, RDH10, ITIH4, MLST8, CCBE1, POMK,
BCL9L, PHACTR3, DENND1B, HNRNPC, HHIP, TLCD2, PNMA2, UNCX, SALL1, GPR153, STAG3, GNL1, EOGT, ZNF652, PPHLN1, WDR47, ADNP2, YAF2, TRMT2A, MRPS26, OLFM1, PAX1, DOLK, OBP2A, FKBP15,
JMJD7, TMEM89, JMJD7-PLA2G4B, IQCF6, LGALS16, RGS8, FAM20B, SPINK8, KRTAP10-8, CASK, CACUL1, SUV39H1, THPO, QARS1, IGFL1, IGFBP2, TGM7, PCBD2, NR1H2, TYROBP, ARL2, LRRC15, REST, SNTA1, OSER1,
ZFR, CBL, ZNF696, PNKD, ABCG5, ZNF189, CCNB3, PRSS41, NFE2L3, ERAS, GPR37L1, GARIN5A, KRABD4, ENTPD2, FYCO1, CDH2, GALNT15, NPIPA2, PEX10, KLHL35, PTPRA, NAA35, ZYX, GPSM2, GPX7,
SLC35D4, LHX2, CCDC8, HRC, VEGFB, LGI3, LATS1, RFTN1, ADAMTS7, CKS1B, TTC22, RILPL2, CLEC4D, FOXO1, SULT1C4, RTN4RL2, PGM3, EIF2AK4, RBMS1, NOTCH3, S100A7A, DPYSL2, SHCBP1L, PRTG, GSKIP,
ZNF174, FOXD3, C1QL1, SAMD10, NEURL2, ADRA2A, CTSD, NUP160, FCN2, PRSS56, KCNIP2, P4HA3, GAS7, NHLRC1, SMIM44, GPR146, IGLL1, MXRA8, WDR6, FBXL13, CHDH, GPR101, SIGLEC7, CASP2, NECTIN2,
ZCCHC24, SIGLEC16, ANKRD31, OR2V1, PSAT1, TMC8, KCNE5, SPRR1A, FBXO2, CCT3, CPT1B, MEX3B, SUPT3H, MAN1C1, RNF227, GLIPR2, PDXK, CTNS, ZNF385A, NRBP2, PRKX, SHPK, RNF213, SOAT2, GPSM1,
METAP1, PHF12, STPG3, IGIP, MYO15A, ZC3H12C, CGB1, BRAF, KLHL25, BTBD19, COLEC12, LCTL, GPR139, MAGI1, FZR1, DRC4, MACROD1, NLRC3, VAMP2, CCM2L, CRTC3, CHPF2, NINL, TEX9, MTSS2,
HOXB13, HSFX2, HNRNPL, NRN1L, FAF2, FGF8, FAM110D, ETV6, ATP2A3, TSC22D4, MID2, HEXIM1, BMP8A, ATXN3, RAB1A, GLS2, CPNE4, ZNF280B, GOLGA6L2, GSC, FTHL17, GARIN4, AGAP3, DENND2A, PALM3,
LMTK2, MXD4, DIRAS1, CADPS, HMCN2, NHSL1, CCR7, ITPR1, PHTF1, NOXA1, SOHLH1, APOC1, PCP2, LYSMD3, TIMP3, WDR25, GPAT2, ATOH8, LRRTM4, RCOR1, PTPRT, RUNDC1, ANKIB1, PIK3AP1, SLC45A3,
IQCF5, DNPEP, PINX1, NRK, CCDC74B, GOLPH3L, IL23A, WIZ, MYO7B, HOXC9, ACSS1, CERK, TRIM52, NIFK, PRSS22, LRRC61, A1BG, JAG1, HOXC8, IL25, GPC2, TCAP, SEC14L2, ARHGAP24, ZNF646,
MYL6, UTRN, SMIM5, SCN5A, SLPI, NR0B1, NACC2, SYCE1, SHANK3, COL9A2, HHATL, CCDC154, CARD9, SLC5A5, XTBD1, EBNA1BP2, TFPI2, UPK3B, HCN2, CDK6, GOLPH3, TTC7B, SEPHS1, SAPCD2, TLE5,
PTPN14, BOK, POGZ, TGM1, CTDSP1, DGKI, ACOT12, ATP8B2, ATP8B1, SAMM50, BRINP1, DRAM2, CDK4, GSE1, CFAP46, PPM1H, RIPPLY1, TTC13, ITSN2, TMEM161B, PDGFB, FEM1C, PANO1, MAP2K4, TBC1D4,
LILRA2, TRIM37, PRXL2B, MPC2, SFRP5, ABL1, ZNF57, COL11A2, LANCL3, MIF4GD, HACD4, RRP15, OXCT2, MEA1, SIGLEC9, APOA2, CXXC4, POPDC1, RNF157, MTMR9, ITPR3, AMOT, RASA3, MSMP, FOXP4,
CPA1, EMILIN3, ICAM3, RND2, CABP1, GMDS, ACTR1B, RADIL, ITPKB, SVIL, MMP11, ZNF407, HMGN1, BRMS1L, UCN2, AKT1, ZNF668, NECAB2, VAT1, ST20-MTHFS, CDC37, TBKBP1, CYFIP1, GPR157, CPXM1,
SPANXA2, PHF2, HSD17B8, GRB10, PHF21B, PAQR3, UBTD1, IKZF4, GRIN2B, NCOR2, ARHGAP9, HNRNPDL, TONSL, CFH, LPCAT3, PIANP, FBXL3, PDE5A, PARD6A, PLCG1, PRSS12, MASP2, LPIN2, ALX3, RCAN1,
LRRC24, FBXO10, USP35, NUS1, SLURP1, NEUROG1, GALNT10, RTP5, CDK17, P2RY8, FXYD6-FXYD2, CNGA1, KARS1, SVBP, TMEM238L, EHMT1, CD27, DCLK2, GPR12, CERS6, SYTL1, PSTPIP2, HOXB2, NKX2-1, SUCLG2,
NEMP1, EPOP, WASHC1, TRIM7, NCKAP5L, NKX1-2, TTLL11, PRIMA1, NPC1L1, LY6G6F, KMT2A, PDIA2, PCK1, ASIC3, TYW3, SRCIN1, GDI1, RIMKLB, TRAPPC3, EEA1, PHF21A, ALDH18A1, POFUT1, RPP21, ATP1A2,
MYO1F, CHD3, SYCE3, SLC16A3, ARHGAP36, S1PR4, LTB, GM2A, SETBP1, VWA3B, WWC2, PALM, RAI1, HOXD12, STK32B, MAFA, GGT1, MEDAG, AMPH, SAMD12, FAM90A14, GGA3, SH3KBP1, PPIB, ILDR2,
DNAJB14, PHC2, CTDSP2, STEAP3, NPDC1, ATP2A1, AAMP, MCOLN1, TTLL6, TMEM214, ESX1, IL17RC, SAMD14, AHNAK2, MARCHF4, FAM90A17, FAM90A16, FAM90A9, FAM90A8, FAM90A18, IP6K2, AMT, SLC27A4, APOA1, NALCN,
ABCG4, CA7, NRAS, NCF4, IGSF21, NEURL1, ATP5ME, ABAT, GSTA4, NADSYN1, KCNN3, KANK2, USP39, RHBDF1, CLCNKA, MAP3K3, FGFR2, UBE2W, WASL, STRN4, TENT5B, GBX2, ATP7B, RNF122, APBB1,
ZC3H3, PPP1R12C, B3GNT9, ZNF48, AKT3, IER3, SNRPA, IRF7, FOXD4L6, ZDHHC21, ITSN1, PTGES3, RCOR2, ZNF385C, ENKD1, SP5, REL, SFXN5, DENND5B, DRICH1, TPBGL, PCK2, CLDN19, BEND5, EDC4,
KDM4D, B4GALT5, TRIM26, OTX1, CLN6, CWC15, GUCY2D, NUDT1, ZBTB48, SRL, ZNF521, GFUS, LRATD2, MRM2, TSPY8, HERC3, CDHR4, CUEDC1, FBXW7, TCL1B, PKP4, RNF151, ISG15, MOB3A, MIPEP,
GIPC1, TSPY9, NR1D2, DYNLL2, CUX1, LYSMD4, GK, VAMP7, PDLIM5, PDE9A, TBL1Y, RNF185, YPEL3, SPRED2, SYCN, ALG11, XPO4, HIC1, MRPS34, BRICD5, RNF4, NUDT14, TTLL9, SUSD2, MEF2D,
DUSP15, PSAPL1, RASAL3, PGRMC1, EPOR, KISS1, ZNF141, ACVR1, SBDS, AGRP, GALNT18, SSTR3, GABBR2, GSG1L, SEPTIN6, IQANK1, TMEM276-ZFTRAF1, ETHE1, SYT6, CALCOCO1, CHST14, ABHD3, TESK1, SLC35E1, VEGFC,
SLC43A1, CORO1B, WEE2, MIB1, VWCE, CFAP251, DENND11, ENO2, IMMP2L, ALDH1L2, PPIL6, TACR1, CDC42BPG, HPS6, CHRDL1, PRDX5, CRIP2, HTR5A, GCLM, MRPL38, NALF2, NFYA, PRTN3, FLVCR2, SPTBN2,
KPNA1, SPARC, NTMT1, ZNF665, PATZ1, SLC25A19, WNT11, INAVA, TOP6BL, PHAX, CHKB, ZNF212, FSTL3, CACNA2D3, GMPPB, SLC26A11, CD164, GPR162, RUNX3, TMEFF2, LRTM2, PRPF6, S100A6, TPM3, INAFM2,
LEPROTL1, CLSTN3, AQP3, SACK1F, SEZ6L2, HADHA, STK24, ADAM12, ADAM19, TMEM131, PKD1, ALLC, ZNF280D, COL1A1, SLC9A7, CGB8, ANK1, UBE2O, APOBR, TMEM9B, CCDC13, GPM6B, CREBBP, C1QL2, SH3BP2,
SIAH2, MAP3K9, ADAMTSL5, CAPRIN2, SYN1, CT45A8, SPTLC2, GFI1, MRGPRF, CFAP69, NUDT16L1, BICD1, MYH14, RASA4B, MZT2A, KHDRBS3, AKAP17A, ALOX5, ADCY4, BEAN1, TFEB, ITPRIPL2, GAS6, ZDHHC16, ACOT7,
TFPI, CD300A, CACNA1G, RGCC, MARK2, NRARP, PDIA4, HNRNPAB, NDUFA13, TSSK6, RAB32, ETV1, TDRKH, KCTD17, FNIP1, RAMP3, EPB41L4B, HSPB2, LVRN, PXDNL, KLK13, INPPL1, PLCB3, POLD1, LRRC26,
GPC4, ILKAP, ZNF438, PI4K2A, STX1A, TRIM25, UROS, COL16A1, ZNF653, BAIAP2, KIF25, U2AF2, TNFSF8, TMEM35A, ADRA1A, SZRD1, MTMR4, GREB1, TSPAN18, FAM9A, SYDE2, NRL, RGS11, BOLL, RBM38,
GUCA2A, CISD3, ERGIC3, PEAK1, HMG20A, DLX2, GATD1, DIABLO, HAUS7, APOBEC3F, MRPL11, ESAM, TSPAN31, MMP9, KCNJ18, ZNF660, ENAH, FYN, FCMR, RGMA, VCAN, PYCR3, DRC7, TSEN54, TNRC18,
ADAMTS17, CD63, GANAB, TRIM35, SACK1D, DDX49, COPE, SRPK3, RAB3GAP2, SLC25A31, FMR1, DBX2, RANBP17, ADCYAP1R1, NFKBIA, THEM5, TCAIM, SLC30A2, MFHAS1, FNDC4, MAPK15, MMD, REEP4, TRAF6, PLIN3,
MYH7, RAG1, ACAP1, B4GALNT4, IRF2BP2, GDAP1L1, TRAM2, EDA, PTCHD3, CCND2, ODAD3, CDK2AP1, GAL3ST1, TSC1, AMELY, KRTAP5-2, TPPP, CPSF1, IRAK1, IKBKB, SNCG, NPBWR2, GRK5, TRIP6, SLITRK1,
UQCRH, INPP5F, KCTD1, OSBPL3, GFOD2, SLC26A9, ZCWPW2, PPM1J, YPEL5, NIN, HSD11B2, TNRC6A, STARD9, PPP1R18, SHC1, CNMD, NR4A1AS, HNRNPK, DSN1, VILL, RND1, UBR4, SLC22A6, OGDHL, GGCX,
CIDEB, SRPX, GPR137, THBS3, CIMIP2A, PRKAR2A, ZNF700, MAPK12, CNDP1, LMO1, SEMA6B, DSCAML1, C2CD5, PLPBP, ITGA2, DLGAP3, NUP188, TRPT1, B4GALNT1, ANKRD52, ZNF841, SCAF4, ADAD2, DNMT3B, ZNF432,
MEX3D, MAGI2, VASP, CNKSR3, CHRM1, TRPM5, PPP6R1, NKD1, NUDT8, FGD1, SLC6A3, NDRG2, TCF24, UPK3BL1, RPS21-DT, SLC17A9, IPMK, DNAJC28, CDC25B, ADAMTS10, CDK18, PCBD1, HPDL, GNAI1, CENPB,
ITPR2, ZSCAN32, SLC1A2, CASZ1, CCDC71, AFF2, MCCD1, KCNA6, NOG, GAB3, DBX1, FBXL16, COPRS, CCDC62, F3, VSIG8, SH3BP1, CHST3, RSF1, FAM193B, LDLR, POU3F3, FXYD4, LIMD2, LIMD1,
B3GNT5, TJP3, GPR20, LRCH2, EXOG, TRIM68, OVOL1, ST3GAL2, TMEM275, VARS1, TAFA5, DDIT4, WNT6, SIGLEC11, CPQ, APOL1, DCHS2, PHPT1, SLCO4C1, PAIP2B, ZBTB42, RDX, TMCO6, KCNQ5, PTPN12,
TIAL1, TMEM65, PHYHIP, CSNK1G2, MATN3, RNFT2, NGFR, NUTM2E, ZFYVE19, NEFH, FXYD7, B3GNT7, TPM2, RGL2, EBAG9, PRR23C, RASL10A, POP7, OR7D2, LAMA4, SPRING1, TBC1D3I, SLC67A1, IL10, PTGES3L-AARSD1,
LCK, CACYBP, PLK2, SLC16A6, PTGES3L, ECEL1, ADAMTS1, PPM1G, UXS1, ST6GALNAC2, BORCS8-MEF2B, GARIN5B, MARCHF11, CATSPERQ, PCSK4, WDR12, SPHKAP, TEAD2, CRHR2, ZNRF1, AMIGO2, ZNHIT1, IL1RAP, KANK4, WDFY1,
ARRB2, BHMT2, CD164L2, DEPDC1B, CARD16, TBX4, XXYLT1, MISP3, PNMA8C, KRABD3, SLC4A3, SLC52A2, PLAA, RORC, ABHD8, IRF2BP1, NAT14, PPP1R12A, SMIM7, TPM4, MYRF, IFT74, ISM1, VPS33B, ACOD1,
EXD3, SLCO1A2, NPY1R, WBP1, EFHD2, HCFC1R1, SYNE3, FADS6, NUDT22, ASTE1, SLC22A4, FAM3A, SLC25A48, PPP4C, RASAL1, NTN4, HOGA1, KCNMA1, MGRN1, EBF3, ENHO, RNF145, IL18BP, SPDEF, SGCA,
PLXNA1, WWC3, FCGRT, DNM1, HHEX, MMD2, PUS10, YIPF3, XRCC2, GNS, FASN, POLR3H, PTGIS, ONECUT3, AGBL2, FOXO4, ASCL2, MPP2, CHML, SFXN2, TERT, NANOS2, CCDC88A, GZMH, CNOT6,
PTPRN2, TBC1D30, TENT4B, PVALEF, CCNYL1B, WNT3, TSPAN12, RAPGEF5, SMARCC2, SMIM13, TCTA, CHKA, BUB1, UBQLN3, CCL24, PPDPF, HLA-C, SLITRK4, NATD1, ATOX1, CYP17A1, CSE1L, MFAP4, PDZD2, SLC35G3,
KLF12, NDUFS2, PCOLCE, GPATCH1, PLEKHA7, WNT9B, ASB7, TMEM121B, JARID2, TSR1, LCN2, HCRT, TFAP2C, CDAN1, ADAMTS18, TEN1, FAM181B, CCDC136, TTLL4, CRH, NINJ1, COLGALT2, RAB12, COL20A1, TCF23,
SFPQ, XKR7, SEPTIN1, NKAIN4, GCHFR, SMIM17, KRT7, ADIRF, MMP1, USP37, PDGFA, RPS6KL1, KIF17, CRYGN, MED15, NANOS1, CCDC110, ATP13A2, ARFGAP1, SNX27, CUL2, PTP4A2, RNF144A, MROH5, SYT12,
TPRG1L, FOXN4, PIM3, ACAP3, RETREG2, GOLGA8G, INCA1, KLK12, CREG2, ZNF540, DSCC1, KIF26B, ZC3HAV1L, SP8, BRF1, LONRF3, PAX7, NCMAP, FLYWCH2, UCKL1, SRC, OR2F2, WHRN, RTL4, SMIM32

Gene set: INSM1
insulinoma-associated 1. Insulinoma-associated 1 (INSM1) gene is intronless and encodes a protein containing both a zinc finger DNA-binding domain and a putative prohormone domain. This gene is a sensitive marker for neuroendocrine differentiation of human lung tumors. [provided by RefSeq, Jul 2008] (NCBI Entrez Gene Database, 3642)
Link: https://ncbi.nlm.nih.gov/gene/3642
